Gene list: abnormal lymph circulation
Species: Mus musculus (genes given as human orthologs)
Database: Harmonizome dataset MPO Gene-Phenotype Associations
Description: abnormalities in the flow of the lymph from the tissues into the veins of the circulatory system (Mammalian Phenotype Ontology, MP_0003659)
Link: http://www.informatics.jax.org/searches/Phat.cgi?id=MP:0003659
Set type: phenotype
Association: gene-phenotype associations from phenotyping studies of knockout mice
Measurement: association by various assays depending on phenotype

Genes (11):
TIE1, FLT4, EFNB2, PDPN, PPP1R13B, HEG1, LYVE1, PROX1, ITGA9, VEGFC, FOXC2
